Gene list: Complement component 8 deficiency type 1
Species: Homo sapiens
Database: Enrichr library Rare Diseases AutoRIF ARCHS4 Predictions
Set type: genes associated with a disease
Resource: https://amp.pharm.mssm.edu/geneshot/

Genes (200):
FGG, ANGPTL3, SLC39A14, NR1H4, PCK1, F11, DMGDH, OTC, FMO5, C9, INHBC, SERPING1, ADH6, RP5-966M1.6, A1BG, ARG1, CFHR4, PLG, HGD, TDO2, AMBP, UGT1A4, ITIH3, C2, ADH1A,
ABCC6, HPD, ABCB4, CYP2D6, APOA2, EPHX1, ASGR1, SULT2A1, AHSG, FMO3, MTND4P20, C5, A2M, CFHR3, PIPOX, SLC25A47, SLC22A7, ITIH4, CYP2C9, SLC2A2, CFHR5, SLC38A3, AKR1C4, ABCB11, ADH4,
HPN, SERPINF2, CYP2C8, SEC16B, EHHADH, APOA5, HSD17B6, TF, UGT1A3, ANG, CYP2E1, ABCC2, HYAL1, TMPRSS6, ADH1B, LPA, G6PC1, CFHR1, APOC1, F7, RP11-35N6.6, HAO2, HAO1, C8A, FCN2,
APOC3, PLGLB2, GCKR, ALB, C4BPA, KNG1, ABCG8, C4B, A1CF, SLC17A2, MLXIPL, AMDHD1, ITIH1, PRODH2, CYP4A22, F12, SERPINA11, C4A, SERPIND1, APOM, F2, ACSM2B, SERPINA5, TAT, ASGR2,
POR, HP, LRG1, MBL2, HNF4A, APOF, ABCG5, C6, UGT2B7, ORM2, GJB1, CYP8B1, SERPINA7, C3, C4B_2, CFH, PROS1, F13B, C8B, PGLYRP2, ITIH2, RP4-608O15.3, AGXT2, ORM1, PON1,
BAAT, MST1P2, APOC4-APOC2, MASP2, AFM, ACOX2, AGT, UROC1, HGFAC, F9, FGL1, CPN1, GLYCTK, FTCD, APOB, SERPINC1, RGN, MAT1A, DPYS, NR1I2, H6PD, CPB2, CP, C3P1, UGT1A1,
SERPINA3, SLC27A2, C1S, APOC2, VTN, SERPINA10, CYP2B6, BHMT2, SERPINA1, MST1, UGT2B10, ACSM2A, ACSM5, ACOT12, AOX1, CFB, CES1, ALDH4A1, CYP4A11, TFR2, HPR, CYP4F2, CFHR2, SERPINA4, SAA4,
CYP2C19, UGT2B4, SLC13A5, AGXT, OIT3, GYS2, FGA, SDS, APCS, SLCO1B1, ADH1C, SLC22A1, F5, GNMT, HRG, PROC, GLYAT, HPX, SARDH, C2orf72, APOH, FGB, CFI, PAH, GC
